brexanolone metabolic process
Sus scrofa, Gene Ontology annotations

The chemical reactions and pathways by which living organisms transform brexanolone.

Identifier: GO:0062173
Synonyms: allopregnanolone metabolic process; allopregnanolone metabolism; allotetrahydroprogesterone metabolic process; allotetrahydroprogesterone metabolism; brexanolone metabolism
Parent terms: is a steroid metabolic process; is a ketone metabolic process
Child terms with annotated genes: brexanolone catabolic process (1)
Aspect: biological process
Evidence codes: IEA electronic annotation

Genes annotated directly (1):
- HSD17B10 (hydroxysteroid 17-beta dehydrogenase 10): involved in, IEA

Further genes annotated to more specific terms (1):
- HSD17B6 (hydroxysteroid 17-beta dehydrogenase 6)
